Organism: Homo sapiens
Source: Enrichr library Jensen COMPARTMENTS
Set type: proteins located in a subcellular compartment
Resource: http://compartments.jensenlab.org/

Genes (10):
ADCY10 DLL1 GTF2B HMBS NDST1 PSMC5 PTPA RAD51 SEC11A SERPINF2

Gene set: archaeal-type flagellum
